# cysteine-type peptidase activity

Organism: Sus scrofa
Source: Gene Ontology annotations
Aspect: molecular function
Evidence codes: IBA biological aspect of ancestor; IDA direct assay; IEA electronic annotation; ISS sequence or structural similarity

Catalysis of the hydrolysis of peptide bonds in a polypeptide chain by a mechanism in which the sulfhydryl group of a cysteine residue at the active center acts as a nucleophile.

Genes annotated directly (5):
- ATG4D (autophagy related 4D cysteine peptidase): enables, IEA; ISS
- BLMH (bleomycin hydrolase): enables, IBA
- CAPN3 (calpain 3): enables, IEA; ISS
- CSTL1 (cystatin like 1): enables, IBA; IEA
- CTSH (cathepsin H): enables, IDA PMID:15752368; IEA; ISS

Genes annotated directly: enables, IEA (56):
- ATG4A (autophagy related 4A cysteine peptidase)
- ATG4B (autophagy related 4B cysteine peptidase)
- ATG4C (autophagy related 4C cysteine peptidase)
- CAPN1 (calpain 1)
- CAPN10 (calpain 10)
- CAPN11 (calpain 11)
- CAPN12 (calpain 12)
- CAPN13 (calpain 13)
- CAPN14 (calpain 14)
- CAPN15 (calpain 15)
- CAPN2 (calpain 2)
- CAPN5 (calpain 5)
- CAPN7 (calpain 7)
- CAPN8 (calpain 8)
- CAPN9 (calpain 9)
- CASP1 (caspase 1)
- CASP10 (caspase 10)
- CASP14 (caspase 14)
- CASP16 (caspase 16)
- CASP2 (caspase 2)
- CASP3 (caspase 3)
- CASP6 (caspase 6)
- CASP7 (caspase 7)
- CASP8 (caspase 8)
- CASP9 (caspase 9)
- CFLAR (CASP8 and FADD like apoptosis regulator)
- CTSB (cathepsin B)
- CTSC (cathepsin C)
- CTSF (cathepsin F)
- CTSK (cathepsin K)
- CTSL (cathepsin L)
- CTSO (cathepsin O)
- CTSS (cathepsin S)
- CTSV (cathepsin V)
- CTSW (cathepsin W)
- CTSZ (cathepsin Z)
- ESPL1 (extra spindle pole bodies like 1, separase)
- F1SV36
- F1SV37
- LOC641352 (caspase-15)
- OTUD7B (OTU deubiquitinase 7B)
- OTULIN (OTU deubiquitinase with linear linkage specificity)
- SENP1 (SUMO specific peptidase 1)
- SENP2 (SUMO specific peptidase 2)
- SENP3 (SUMO specific peptidase 3)
- SENP5 (SUMO specific peptidase 5)
- SENP6 (SUMO specific peptidase 6)
- SENP7 (SUMO specific peptidase 7)
- SENP8 (SUMO peptidase family member, NEDD8 specific)
- TINAG (tubulointerstitial nephritis antigen)
- TINAGL1 (tubulointerstitial nephritis antigen like 1)
- UFSP1 (UFM1 specific peptidase 1)
- USP21 (ubiquitin specific peptidase 21)
- USP27X (ubiquitin specific peptidase 27 X-linked)
- USP31 (ubiquitin specific peptidase 31)
- USP43 (ubiquitin specific peptidase 43)

Further genes annotated to more specific terms (101):
- CYLD (CYLD lysine 63 deubiquitinase)
- USP51 (ubiquitin specific peptidase 51)
- TRHDE (thyrotropin releasing hormone degrading enzyme)
- USP39 (ubiquitin specific peptidase 39)
- OTUD5 (OTU deubiquitinase 5)
- UFSP2 (UFM1 specific peptidase 2)
- USP13 (ubiquitin specific peptidase 13)
- USP48 (ubiquitin specific peptidase 48)
- ATXN3 (ataxin 3)
- OTUB2 (OTU deubiquitinase, ubiquitin aldehyde binding 2)
- USP28 (ubiquitin specific peptidase 28)
- LOC100626328 (ubiquitin carboxyl-terminal hydrolase 17-like protein 6)
- OTUD1 (OTU deubiquitinase 1)
- MINDY2 (MINDY lysine 48 deubiquitinase 2)
- USP10 (ubiquitin specific peptidase 10)
- TNFAIP3 (TNF alpha induced protein 3)
- I3LMY9
- MINDY3 (MINDY lysine 48 deubiquitinase 3)
- YOD1 (YOD1 deubiquitinase)
- USP47 (ubiquitin specific peptidase 47)
- USP9X (ubiquitin specific peptidase 9 X-linked)
- USP16 (ubiquitin specific peptidase 16)
- USP35 (ubiquitin specific peptidase 35)
- USP8 (ubiquitin specific peptidase 8)
- ADGB (androglobin)
- BAP1 (BRCA1 associated deubiquitinase 1)
- UCHL5 (ubiquitin C-terminal hydrolase L5)
- USP49 (ubiquitin specific peptidase 49)
- OTUD6A (OTU deubiquitinase 6A)
- VCPIP1 (valosin containing protein interacting protein 1)
- USP1 (ubiquitin specific peptidase 1)
- USP32 (ubiquitin specific peptidase 32)
- PIGK (phosphatidylinositol glycan anchor biosynthesis class K)
- USP12 (ubiquitin specific peptidase 12)
- USP33 (ubiquitin specific peptidase 33)
- USP36 (ubiquitin specific peptidase 36)
- USP20 (ubiquitin specific peptidase 20)
- OTUD3 (OTU deubiquitinase 3)
- USP53 (ubiquitin specific peptidase 53)
- USPL1 (ubiquitin specific peptidase like 1)
- I3LHI4
- MINDY1 (MINDY lysine 48 deubiquitinase 1)
- OTUD6B (OTU deubiquitinase 6B)
- MALT1 (MALT1 paracaspase)
- USP19 (ubiquitin specific peptidase 19)
- USP34 (ubiquitin specific peptidase 34)
- BRCC3 (BRCA1/BRCA2-containing complex subunit 3)
- USP18 (ubiquitin specific peptidase 18)
- USP40 (ubiquitin specific peptidase 40)
- UCHL3 (ubiquitin C-terminal hydrolase L3)
- LOC110258488 (ubiquitin carboxyl-terminal hydrolase 17-like protein 6)
- USP11 (ubiquitin specific peptidase 11)
- A0A287BBW6
- USP45 (ubiquitin specific peptidase 45)
- USP14 (ubiquitin specific peptidase 14)
- OTUB1 (OTU deubiquitinase, ubiquitin aldehyde binding 1)
- SFRP1 (secreted frizzled related protein 1)
- A0A8W4FD34
- DESI2 (desumoylating isopeptidase 2)
- UCHL1 (ubiquitin C-terminal hydrolase L1)
- USP15 (ubiquitin specific peptidase 15)
- USP5 (ubiquitin specific peptidase 5)
- PGPEP1L (pyroglutamyl-peptidase I like)
- USP3 (ubiquitin specific peptidase 3)
- USP46 (ubiquitin specific peptidase 46)
- USP7 (ubiquitin specific peptidase 7)
- USP54 (ubiquitin specific peptidase 54)
- USP37 (ubiquitin specific peptidase 37)
- JOSD1 (Josephin domain containing 1)
- USP50 (ubiquitin specific peptidase 50)
- A0A287BGM8
- OTUD4 (OTU deubiquitinase 4)
- EIF3F (eukaryotic translation initiation factor 3 subunit F)
- A0A286ZRB2
- ACTMAP (actin maturation protease)
- USP44 (ubiquitin specific peptidase 44)
- SCRN2 (secernin 2)
- SCRN1 (secernin 1)
- OTUD7A (OTU deubiquitinase 7A)
- MINDY4B (MINDY family member 4B)
- USP2 (ubiquitin specific peptidase 2)
- ZUP1 (zinc finger containing ubiquitin peptidase 1)
- PGPEP1 (pyroglutamyl-peptidase I)
- ZRANB1 (zinc finger RANBP2-type containing 1)
- LOC100515534 (ubiquitin carboxyl-terminal hydrolase 42)
- USP38 (ubiquitin specific peptidase 38)
- USP25 (ubiquitin specific peptidase 25)
- GGH (gamma-glutamyl hydrolase)
- CAPNS1 (calpain small subunit 1)
- USP22 (ubiquitin specific peptidase 22)
- MINDY4 (MINDY lysine 48 deubiquitinase 4)
- USP4 (ubiquitin specific peptidase 4)
- JOSD2 (Josephin domain containing 2)
- USP24 (ubiquitin specific peptidase 24)
- USP30 (ubiquitin specific peptidase 30)
- ALG13 (ALG13 UDP-N-acetylglucosaminyltransferase subunit)
- SCRN3 (secernin 3)
- HINT1 (histidine triad nucleotide binding protein 1)
- LGMN (legumain)
- F1RTE2
- DESI1 (desumoylating isopeptidase 1)

Identifier: GO:0008234
Parent terms: is a peptidase activity
Child terms with annotated genes: cysteine-type endopeptidase activity (70); cysteine-type deubiquitinase activity (89); pyroglutamyl-peptidase activity (3); deSUMOylase activity (7); ISG15-specific peptidase activity (1); gamma-glutamyl-peptidase activity (1); cysteine-type exopeptidase activity (8); deUFMylase activity (2); cysteine-type deNEDDylase activity (1)
